Malignant eccrine spiradenoma
Homo sapiens, Enrichr library Rare Diseases AutoRIF Gene Lists

Set type: genes associated with a disease
Resource: https://amp.pharm.mssm.edu/geneshot/

Genes (23):
- APOD (apolipoprotein D)
- KIT (KIT proto-oncogene, receptor tyrosine kinase)
- PIK3CA (phosphatidylinositol-4,5-bisphosphate 3-kinase catalytic subunit alpha)
- AGA (aspartylglucosaminidase)
- CD34 (CD34 molecule)
- COIL (coilin)
- EIF3A (eukaryotic translation initiation factor 3 subunit A)
- DCD (dermcidin)
- ERBB2 (erb-b2 receptor tyrosine kinase 2)
- CKAP4 (cytoskeleton associated protein 4)
- EGFR (epidermal growth factor receptor)
- ACCS (1-aminocyclopropane-1-carboxylate synthase homolog (inactive))
- NES (nestin)
- CEACAM5 (CEA cell adhesion molecule 5)
- MYB (MYB proto-oncogene, transcription factor)
- NODAL (nodal growth differentiation factor)
- MTOR (mechanistic target of rapamycin kinase)
- PDPN (podoplanin)
- SOX10 (SRY-box transcription factor 10)
- EIF3E (eukaryotic translation initiation factor 3 subunit E)
- STRADA (STE20 related adaptor alpha)
- KRT15 (keratin 15)
- TP53 (tumor protein p53)
